# GOBP_NEGATIVE_REGULATION_OF_INFLAMMATORY_RESPONSE

Organism: Homo sapiens
Source: MSigDB 2026.2.Hs, GO biological process

negative regulation of inflammatory response

Members (206):
ACOD1, ADIPOQ, ADORA1, AHR, ALOX5, AOAH, APCS, APOA1, APOE, ARNT, C1QTNF3, CCN3, CD200, CD200R1, CD200R1L, CD24, CD69, CDH5, CLEC12A, CST7, CX3CL1, CXCL17, CYLD, DSG2, ELANE,
ELF4, ENPP3, EXTL3, FAM76B, FCGR2B, FEM1A, FFAR4, FGR, FNDC4, FPR2, FURIN, FXR1, FYN, GATA3, GBA1, GHRL, GHSR, GIT1, GNAS, GPER1, GPR31, GPS2, GRN, GSTP1, HCK,
HLA-DRB1, HMOX1, IGF1, IL10, IL10RA, IL10RB, IL13, IL13RA2, IL17A, IL18R1, IL1A, IL1B, IL1R1, IL1R2, IL1RAP, IL1RN, IL22, IL22RA1, IL22RA2, IL33, IL36R, IL36RN, IL37, IL4, INS,
IRGM, ISL1, KLF4, LDLR, LPCAT3, LRFN5, LYN, MACIR, MAPK14, MAPK7, MDK, MEFV, METRNL, MFHAS1, MIR105-1, MIR138-1, MIR141, MIR142, MIR145, MIR146A, MIR149, MIR15A, MIR15B, MIR16-1, MIR181A2,
MIR181B1, MIR181C, MIR187, MIR195, MIR199A1, MIR19A, MIR19B1, MIR204, MIR205, MIR20A, MIR221, MIR222, MIR223, MIR26A1, MIR302E, MIR30C2, MIR31, MIR3909, MIR4286, MIR488, MIR590, MIR766, MIR920, MIR92A1, MIRLET7G,
MKRN2, MMP26, MVK, NFATC1, NFKB1, NLRC3, NLRP12, NLRP3, NLRP6, NPY, NPY5R, NR1D1, NR1D2, NR1H2, NR1H3, NR1H4, NR4A3, NR5A2, OTULIN, PDCD1, PLCG1, PLK2, PPARA, PPP1R13L, PRKAR1A,
PRKAR1B, PRKAR2A, PRKAR2B, PRKCD, PRMT2, PRMT2IP, PROC, PSMA1, PSMB4, PTGER4, PTGIS, PTPN2, PTPN6, PTPRC, PYDC2, RB1, REG3A, RHBDF2, RORA, RPS19, SAA1, SBNO1, SELENOS, SHARPIN, SIGIRR,
SIGLEC10, SIRPA, SLAMF8, SLC39A8, SMAD3, SMPDL3B, SOCS5, SOD1, SRC, STAT3, SYK, SYT11, TAFA3, TEK, TIPE2, TMEM219, TMSB4X, TNFAIP3, TNFAIP6, TNFRSF1A, TNFRSF1B, TNFRSF6B, TNFSF14, TREM2, TRIM45,
TRIM65, TYRO3, UACA, UBAC2, VPS35, YES1

Exact source: GO:0050728
